Organism: Rattus norvegicus
Source: Gene Ontology annotations
Aspect: biological process
Evidence codes: IDA direct assay; IEP expression pattern; IMP mutant phenotype; ISO sequence orthology

Genes annotated directly (3):
- Cebpb (CCAAT/enhancer binding protein beta): acts upstream of or within, ISO
- Atf4 (activating transcription factor 4): acts upstream of or within, ISO
- Slc34a1 (solute carrier family 34 member 1): involved in, IMP PMID:11880379; IDA PMID:12739158; IEP PMID:16476458

GO term: positive regulation of sodium-dependent phosphate transport
Any process that activates or increases the frequency, rate or extent of sodium-dependent phosphate transport.
Identifier: GO:2000120
Parent terms: is a positive regulation of transport; is a regulation of sodium-dependent phosphate transport
Regulates: positively regulates sodium-dependent phosphate transport
